Relations of Homo sapiens TRIM6 in curated interaction databases, through Pathway Commons

TRIM6 interacts with A2M (BioGRID) [PMID 31992359]; ABCF1 (BioGRID) [PMID 31992359]; ACTA1 (BioGRID) [PMID 31992359]; ACTG2 (BioGRID) [PMID 31992359]; ALB (BioGRID) [PMID 31992359]; APEX1 (BioGRID) [PMID 28986522]; APOA1 (BioGRID) [PMID 31992359]; APOB (BioGRID) [PMID 31992359]; ATF1 (BIND) [PMID 15806162]; ATF2 (BIND) [PMID 15546613]; ATP5F1A (BioGRID) [PMID 31992359]; ATP5F1B (BioGRID) [PMID 31992359]; BCL3 (BIND) [PMID 15829968]; BTG2 (BioGRID) [PMID 31992359]; CCT2 (BioGRID) [PMID 31992359]; CHUK (BIND) [PMID 15494311, 15808510]; CREB1 (BIND) [PMID 15806162]; CREBBP (BIND) [PMID 15808510]; CTNNB1 (BIND) [PMID 15592430, 15829968]; DEFB109B (BioGRID) [PMID 31992359]; DEFB126 (BioGRID) [PMID 31992359]; DHX16 (BioGRID) [PMID 35263596]; E2F1 (BIND) [PMID 11799067, 15574337]; E2F2 (BIND) [PMID 15574337]; E2F3 (BIND) [PMID 15574337].
TRIM6 interacts with E2F4 (BIND) [PMID 11799067, 15525513, 15782160]; EEF1A1 (BioGRID) [PMID 31992359]; EIF4B (BioGRID) [PMID 31992359]; ELK1 (BIND) [PMID 15806162]; EP300 (BIND) [PMID 15494311]; ERBB2 (BIND) [PMID 15380516]; ERCC3 (BIND) [PMID 15893730]; ESR1 (BIND) [PMID 15808510]; ESX1 (BIND) [PMID 15897875]; FGA (BioGRID) [PMID 31992359]; FLNA (BioGRID) [PMID 31992359]; GFPT1 (BioGRID) [PMID 31992359]; GSTP1 (BioGRID) [PMID 31992359]; GTF2B (BIND) [PMID 15897875]; GTF2I (BioGRID) [PMID 31992359]; H3-4 (BIND) [PMID 15494311]; HDAC3 (BIND) [PMID 15494311, 15829968]; HNRNPH1 (BioGRID) [PMID 31992359]; HRNR (BioGRID) [PMID 31992359]; HSP90AB1 (BioGRID) [PMID 31992359]; HSPA8 (BioGRID) [PMID 31992359]; HSPA9 (BioGRID) [PMID 31992359]; IFI35 (BIND) [PMID 15380516]; IKBKB (BIND) [PMID 15494311]; IKBKE (BioGRID) [PMID 24882218].
TRIM6 interacts with IMPDH1 (IntAct/BioGRID) [PMID 28514442, 33961781]; JUN (BIND) [PMID 15546613, 15806162]; KAT5 (BIND) [PMID 15829968]; KCTD2 (BioGRID) [PMID 31992359]; KIF11 (BioGRID) [PMID 31992359]; KLF2 (BIND) [PMID 15735666]; LCN1 (BioGRID) [PMID 31992359]; LGALS3 (BioGRID) [PMID 27693506]; LGALS8 (BioGRID) [PMID 27693506]; LMNA (BioGRID) [PMID 31992359]; MAP3K1 (BIND) [PMID 15829968]; MBD1 (BIND) [PMID 14633992]; MBD2 (BIND) [PMID 14633992]; MBD3 (BIND) [PMID 14633992]; MECP2 (BIND) [PMID 14633992]; MED1 (BIND) [PMID 15989967]; MT-CO3 (BioGRID) [PMID 31992359]; MYC (BIND/BioGRID) [PMID 15856024, 22328504]; MYCN (BIND) [PMID 15660126]; MYH6 (BioGRID) [PMID 31992359]; MYH7 (BioGRID) [PMID 31992359]; NCOA3 (BIND) [PMID 15808510]; NCOR1 (BIND) [PMID 15829968]; NCOR2 (BIND) [PMID 15494311]; NFKB1 (BIND) [PMID 15494311, 15829968].
TRIM6 interacts with NOP56 (BioGRID) [PMID 31992359]; ORC2 (BIND) [PMID 15910003]; PIAS2 (BIND) [PMID 15580267]; POLR2A (BIND) [PMID 15565158, 15808510, 15829968, 15899964]; PPP2R5A (BioGRID) [PMID 31992359]; PRKN (BioGRID) [PMID 35256949]; PRMT5 (BioGRID) [PMID 31992359]; RAB1A (BioGRID) [PMID 31992359]; RB1 (BIND) [PMID 15716956]; RBL2 (BIND) [PMID 15525513]; RELA (BIND) [PMID 15494311, 15652748, 15660126]; RIGI (BioGRID) [PMID 35263596]; RPS3 (BioGRID) [PMID 31992359]; RUVBL1 (BIND) [PMID 15829968]; RUVBL2 (BIND) [PMID 15829968]; SERPINB13 (BIND) [PMID 15829968]; SLC1A5 (BioGRID) [PMID 36654781]; SLC25A5 (BioGRID) [PMID 31992359]; SP1 (BIND) [PMID 11988536]; SRF (BIND) [PMID 15806162]; STK38 (BioGRID) [PMID 31992359]; STUB1 (BioGRID) [PMID 33728863]; TAB2 (BIND) [PMID 15829968]; TAF1 (BIND) [PMID 15899964, 15988478]; TRIM23 (BioGRID) [PMID 11331580].
TRIM6 interacts with TRIM28 (BioGRID) [PMID 11331580]; TRIM34 (BioGRID) [PMID 33961781]; TRIM5 (BioGRID/HPRD) [PMID 11331580, 16775307, 16828831]; TUBA1C (BioGRID) [PMID 31992359]; TUBB3 (BioGRID) [PMID 31992359]; TUFM (BioGRID) [PMID 31992359]; UBE2D1 (BIND) [PMID 15494311]; VAMP8 (BioGRID) [PMID 31694946]; XRCC5 (BIND) [PMID 15910003]; YWHAE (BIND) [PMID 15494311]; ZBTB17 (BIND) [PMID 15856024]; ZBTB33 (BIND) [PMID 15543138].